Gene set: triglyceride homeostasis (GO:0070328)
Species: Drosophila melanogaster
Database: FlyEnrichr library GO Biological Process 2018
Set type: genes annotated to a Gene Ontology biological process

Genes (28):
- AdipoR (Adiponectin receptor)
- AkhR (Adipokinetic hormone receptor)
- bmm (brummer)
- CPT2 (Carnitine palmitoyltransferase 2)
- cue (cueball)
- Dark (Death-associated APAF1-related killer)
- Desat1 (Desaturase 1)
- Fatp1 (Fatty acid transport protein 1)
- fbl (fumble)
- Gnmt (Glycine N-methyltransferase)
- hep (hemipterous)
- hll (heimdall)
- hppy (happyhour)
- Hr96 (Hormone receptor-like in 96)
- Ilp2 (Insulin-like peptide 2)
- InR (Insulin-like receptor)
- iPLA2-VIA (calcium-independent phospholipase A2 VIA)
- ktub (king tubby)
- Lnk (Lnk)
- Lst (Limostatin)
- mag (magro)
- Mondo (mondo)
- NLaz (Neural Lazarillo)
- PK1-R (Pyrokinin 1 receptor)
- Ppat-Dpck (Bifunctional Phosphopantetheine adenylyltransferase - Dephospho-CoA kinase)
- Ppcs (Phosphopantothenoylcysteine synthetase)
- Torsin (torsin)
- wrd (well-rounded)
